TNPO3
Homo sapiens, miEAA, miRTarBase mature

microRNAs (63):
hsa-miR-3664-3p, hsa-miR-6749-3p, hsa-miR-4793-5p, hsa-miR-4284, hsa-miR-4286, hsa-miR-30a-5p, hsa-miR-125b-5p, hsa-miR-17-5p, hsa-miR-375-3p, hsa-miR-548c-3p, hsa-miR-20b-3p, hsa-miR-6771-3p, hsa-miR-6893-5p, hsa-miR-4478, hsa-miR-485-5p, hsa-miR-767-3p, hsa-miR-3929, hsa-miR-149-5p, hsa-miR-3934-3p, hsa-miR-329-3p, hsa-miR-519e-5p, hsa-miR-15b-5p, hsa-miR-629-3p, hsa-miR-5196-3p, hsa-miR-4768-3p,
hsa-miR-6884-5p, hsa-miR-711, hsa-miR-383-3p, hsa-miR-670-5p, hsa-miR-16-5p, hsa-miR-5693, hsa-miR-1257, hsa-miR-3675-3p, hsa-miR-4695-5p, hsa-miR-6516-3p, hsa-miR-4319, hsa-miR-345-3p, hsa-miR-362-3p, hsa-miR-34a-5p, hsa-miR-6808-5p, hsa-miR-940, hsa-miR-4684-5p, hsa-miR-4649-3p, hsa-miR-665, hsa-miR-4722-5p, hsa-miR-423-3p, hsa-miR-4760-3p, hsa-miR-7160-5p, hsa-miR-4732-3p, hsa-miR-1827,
hsa-miR-125a-5p, hsa-miR-4433a-3p, hsa-miR-2114-5p, hsa-miR-7113-3p, hsa-miR-6515-3p, hsa-miR-24-3p, hsa-miR-6499-3p, hsa-miR-515-5p, hsa-miR-7977, hsa-miR-210-3p, hsa-miR-5588-3p, hsa-miR-143-5p, hsa-miR-6776-5p
